Gene list: phosphorylated carbohydrate dephosphorylation (GO:0046838)
Species: Caenorhabditis elegans
Database: WormEnrichr library Coexpression Predicted GO Biological Process 2018
Set type: genes predicted for the term from their co-expression with genes already linked to it

Genes (87):
- pkc-1 (Protein kinase C;Protein kinase C-like 1B)
- unc-79 (Uncoordinated protein 79)
- phkb-1 (Phosphorylase b kinase regulatory subunit)
- nxf-1 (Nuclear RNA export factor 1)
- egl-8 (1-phosphatidylinositol 4,5-bisphosphate phosphodiesterase;1-phosphatidylinositol 4,5-bisphosphate phosphodiesterase beta egl-8;Phosphoinositide phospholipase C)
- ttc-7 (TPR_REGION domain-containing protein;Tetratricopeptide repeat protein 7 N-terminal domain-containing protein)
- epg-5 (Ectopic P granules protein 5)
- daf-2 (Insulin-like receptor subunit beta;Protein kinase domain-containing protein;receptor protein-tyrosine kinase)
- ncr-1 (NPC intracellular cholesterol transporter 1 homolog 1)
- par-1 (Serine/threonine-protein kinase par-1)
- chc-1 (putative clathrin heavy chain 1)
- dop-2 (Dopamine receptor 2)
- tig-2 (TGF-beta family profile domain-containing protein)
- unc-26 (Synaptojanin)
- D2030.2 (ATP-dependent Clp protease ATP-binding subunit clpX-like, mitochondrial)
- cua-1 (P-type Cu(+) transporter)
- tbc-14 (TBC1 domain family member 15)
- eat-6 (Sodium/potassium-transporting ATPase subunit alpha)
- daf-8 (Smad protein daf-8)
- amt-3 (Putative ammonium transporter 3)
- egl-4 (cGMP-dependent protein kinase;cGMP-dependent protein kinase egl-4)
- sel-2 (Putative neurobeachin homolog)
- vps-54 (Vacuolar protein sorting-associated protein 54)
- unc-103 (Cyclic nucleotide-binding domain-containing protein;Potassium voltage-gated channel unc-103)
- trpp-8 (Trafficking protein particle complex subunit 8)
- hecd-1 (E3 ubiquitin-protein ligase;E3 ubiquitin-protein ligase hecd-1)
- trk-1 (Protein kinase domain-containing protein)
- hipr-1 (Huntington interacting protein related 1)
- mgl-3 (G-protein coupled receptors family 3 profile domain-containing protein)
- rabx-5 (Rab5 GDP/GTP exchange factor)
- pod-2 (acetyl-CoA carboxylase;biotin carboxylase)
- par-4 (Serine/threonine-protein kinase par-4)
- acy-4 (adenylate cyclase)
- dkf-2 (Serine/threonine-protein kinase dkf-2)
- gly-2 (Alpha-1,6-mannosylglycoprotein 6-beta-N-acetylglucosaminyltransferase)
- qui-1 (Protein qui-1)
- nhl-2 (B box-type domain-containing protein)
- ubr-1 (E3 ubiquitin-protein ligase ubr-1)
- hpo-11 (Protein kinase domain-containing protein)
- rbc-1 (RAVE complex protein Rav1 C-terminal domain-containing protein)
- osm-3 (Osmotic avoidance abnormal protein 3)
- cand-1 (Cullin-associated NEDD8-dissociated protein 1)
- atl-1 (Serine/threonine-protein kinase ATR;non-specific serine/threonine protein kinase)
- rme-8 (J domain-containing protein)
- zyg-9 (Zygote defective protein 9)
- jnk-1 (Stress-activated protein kinase jnk-1)
- rbf-1 (Rabphilin-1)
- snf-6 (Sodium-dependent acetylcholine transporter)
- met-2 (Histone-lysine N-methyltransferase met-2)
- cyld-1 (ubiquitinyl hydrolase 1)
- pgm-1 (phosphoglucomutase (alpha-D-glucose-1,6-bisphosphate-dependent))
- plc-1 (1-phosphatidylinositol 4,5-bisphosphate phosphodiesterase epsilon-1;Phosphoinositide phospholipase C)
- clh-6 (Chloride channel protein)
- unc-16 (JNK-interacting protein)
- pezo-1 (Piezo-type mechanosensitive ion channel component 1)
- F46F11.1 (Inositol hexakisphosphate and diphosphoinositol-pentakisphosphate kinase)
- pde-1 (Phosphodiesterase;putative 3',5'-cyclic phosphodiesterase pde-1)
- cept-2 (diacylglycerol cholinephosphotransferase)
- unc-13 (Phorbol ester/diacylglycerol-binding protein unc-13;Protein kinase C)
- marc-5 (RING-CH-type domain-containing protein)
- ints-1 (Integrator complex subunit 1 RPB2-binding domain-containing protein)
- egl-10 (Regulator of G-protein signaling egl-10)
- phka-1 (Phosphorylase b kinase regulatory subunit;putative phosphorylase b kinase regulatory subunit alpha)
- spl-3 (sphinganine-1-phosphate aldolase)
- let-765 (Protein strawberry notch homolog)
- marc-6 (RING-type E3 ubiquitin transferase)
- vps-11 (Vacuolar protein sorting-associated protein 11 homolog)
- tbc-9 (Rab-GAP TBC domain-containing protein)
- ckr-2 (G-protein coupled receptors family 1 profile domain-containing protein)
- ser-3 (G-protein coupled receptors family 1 profile domain-containing protein)
- pde-2 (putative 3',5'-cyclic phosphodiesterase pde-2)
- uso-1 (Uso1_p115_head domain-containing protein)
- rde-1 (Piwi domain-containing protein)
- mca-3 (Calcium-transporting ATPase)
- psme-4 (Proteasome activator complex subunit 4)
- unc-14 (RUN domain-containing protein)
- pdfr-1 (Calcitonin receptor-like protein 1)
- nca-2 (Ion transport domain-containing protein)
- vps-50 (Vps54_N domain-containing protein)
- mlst-8 (Target of rapamycin complex subunit lst8)
- sax-7 (Fibronectin type-III domain-containing protein;Neuroglian)
- pigk-1 (Putative GPI-anchor transamidase)
- dhhc-8 (Palmitoyltransferase)
- gpcp-1 (Putative glycerophosphocholine phosphodiesterase GPCPD1 homolog 1)
- rde-12 (DEAD-box ATP-dependent RNA helicase rde-12)
- gcy-28 (Receptor-type guanylate cyclase gcy-28)
- pifk-1A (1-phosphatidylinositol 4-kinase;PhosphoInositide Four Kinase (PI-4 Kinase))
